AP-1
Homo sapiens, miEAA, TransmiR Transcription factors precursor

microRNAs (13):
- hsa-mir-29b-1
- hsa-mir-203a
- hsa-mir-29a
- hsa-mir-155
- hsa-mir-27b
- hsa-mir-30a
- hsa-mir-34c
- hsa-mir-199a-2
- hsa-mir-24-1
- hsa-mir-378a
- hsa-mir-21
- hsa-mir-206
- hsa-mir-101-2
